Organism: Homo sapiens
Source: Gene Ontology annotations
Aspect: biological process
Evidence codes: ISS sequence or structural similarity

Genes annotated directly (1):
- NF1 (neurofibromin 1): involved in, ISS

Further genes annotated to more specific terms (49):
- BIN1 (bridging integrator 1)
- BMP2 (bone morphogenetic protein 2)
- CDK1 (cyclin dependent kinase 1)
- CLCF1 (cardiotrophin like cytokine factor 1)
- CLCN2 (chloride voltage-gated channel 2)
- CXCR4 (C-X-C motif chemokine receptor 4)
- DAAM2 (dishevelled associated activator of morphogenesis 2)
- DAG1 (dystroglycan 1)
- DICER1 (dicer 1, ribonuclease III)
- DRD3 (dopamine receptor D3)
- DUSP10 (dual specificity phosphatase 10)
- DUSP15 (dual specificity phosphatase 15)
- EGR2 (early growth response 2)
- EPHA4 (EPH receptor A4)
- F2 (coagulation factor II, thrombin)
- HES1 (hes family bHLH transcription factor 1)
- HES5 (hes family bHLH transcription factor 5)
- ID2 (inhibitor of DNA binding 2)
- IL34 (interleukin 34)
- IL6 (interleukin 6)
- LDLR (low density lipoprotein receptor)
- MAG (myelin associated glycoprotein)
- MBD1 (methyl-CpG binding domain protein 1)
- MDK (midkine)
- MIR142 (microRNA 142)
- MIR181B1 (microRNA 181b-1)
- MIR181C (microRNA 181c)
- MYRF (myelin regulatory factor)
- NOG (noggin)
- NOTCH1 (notch receptor 1)
- NR1D1 (nuclear receptor subfamily 1 group D member 1)
- OPALIN (oligodendrocytic myelin paranodal and inner loop protein)
- PRMT5 (protein arginine methyltransferase 5)
- PTN (pleiotrophin)
- PTPRZ1 (protein tyrosine phosphatase receptor type Z1)
- QKI (QKI, KH domain containing RNA binding)
- SERPINE2 (serpin family E member 2)
- SLC45A3 (solute carrier family 45 member 3)
- SOX1 (SRY-box transcription factor 1)
- SPINT1 (serine peptidase inhibitor, Kunitz type 1)
- TENM4 (teneurin transmembrane protein 4)
- TGFB1 (transforming growth factor beta 1)
- TMEM98 (transmembrane protein 98)
- TNFRSF1B (TNF receptor superfamily member 1B)
- TNFRSF21 (TNF receptor superfamily member 21)
- TREM2 (triggering receptor expressed on myeloid cells 2)
- TTBK1 (tau tubulin kinase 1)
- ZNF365 (zinc finger protein 365)
- ZNF488 (zinc finger protein 488)

GO term: regulation of glial cell differentiation
Any process that modulates the frequency, rate or extent of glia cell differentiation.
Identifier: GO:0045685
Synonyms: regulation of glia cell differentiation; regulation of neuroglia differentiation
Parent terms: is a regulation of cell differentiation
Regulates: regulates glial cell differentiation
Child terms with annotated genes: regulation of microglia differentiation (1); regulation of Schwann cell differentiation (3); negative regulation of glial cell differentiation (16); positive regulation of glial cell differentiation (28); regulation of astrocyte differentiation (22); regulation of oligodendrocyte differentiation (27)
